LY-333531
Homo sapiens, Probes & Drugs

Targets (19):
- ALK (ALK receptor tyrosine kinase): biochemical pActivity 5.5
- CDK7 (cyclin dependent kinase 7): biochemical pActivity 5.6
- CHEK1 (checkpoint kinase 1): biochemical pActivity 6.5
- CLK2 (CDC like kinase 2): biochemical pActivity 6.8
- CLK4 (CDC like kinase 4): biochemical pActivity 6.9
- DYRK1B (dual specificity tyrosine phosphorylation regulated kinase 1B): biochemical pActivity 6.1
- GRK5 (G protein-coupled receptor kinase 5): biochemical pActivity 5.5
- GSK3A (glycogen synthase kinase 3 alpha): biochemical pActivity 5.7
- GSK3B (glycogen synthase kinase 3 beta): biochemical pActivity 6.1
- JAK3 (Janus kinase 3): biochemical pActivity 5.7
- KDR (kinase insert domain receptor): biochemical pActivity 5.7
- MST1R (macrophage stimulating 1 receptor): biochemical pActivity 6.7
- PDPK1 (3-phosphoinositide dependent protein kinase 1): biochemical pActivity 6.21
- PIM1 (Pim-1 proto-oncogene, serine/threonine kinase): biochemical pActivity 7.7
- PRKACA (protein kinase cAMP-activated catalytic subunit alpha): biochemical pActivity 6.2
- PRKCQ (protein kinase C theta): biochemical pActivity 8.8
- RPS6KA3 (ribosomal protein S6 kinase A3): biochemical pActivity 7.7
- TAOK1 (TAO kinase 1): biochemical pActivity 5.6
- TBK1 (TANK binding kinase 1): biochemical pActivity 6.3
